Organism: Candida albicans SC5314
Source: Gene Ontology annotations
Aspect: molecular function
Evidence codes: IBA biological aspect of ancestor

Genes annotated directly (3):
- MYO5 (myosin 5): enables, IBA
- MYO1 (myosin 1): enables, IBA
- MYO2 (myosin 2): enables, IBA

GO term: microfilament motor activity
A motor activity that generates movement along a microfilament, driven by ATP hydrolysis.
Identifier: GO:0000146
Synonyms: actin filament motor activity; actin-activated ATPase activity; actin-dependent ATPase activity; actin-filament motor activity
Parent terms: is a cytoskeletal motor activity; is a polypeptide conformation or assembly isomerase activity; is a ATP-dependent activity
